ZBTB4 (zinc finger and BTB domain containing 4)
Homo sapiens, DoRothEA, low-confidence levels D and E

Confidence scale: A (highest, curated) to E (lowest, predicted from motifs or co-expression)

Confidence E, negative mode of regulation (696):
AAGAB, AAMDC, ABCA3, ABHD14B, ABHD4, ABHD8, ABI2, ACBD4, ACSF2, ADAM11, ADAMTSL3, ADARB1, ADCY5, ADCY9, ADD1, ADGRA2, ADGRE2, AFAP1, AGBL5, AGFG1, AHDC1, AHNAK, AK2, AKT3, ALDH2,
ALKBH5, AMIGO1, AMOT, AMOTL1, AMZ2, ANKMY2, ANKRD27, ANKRD6, ANKS1A, ANO6, ANXA6, AP4S1, APBB1, ARAP1, ARHGAP44, ARHGEF17, ARHGEF25, ARHGEF37, ARID1B, ARL10, ARL3, ARMCX1, ARMCX2, ARPC3, ARPC5L,
ARPIN, ARVCF, ASAP2, ATN1, ATP1B2, ATP9A, B4GAT1, BACE1, BAK1, BBS9, BBX, BCAS3, BCAS4, BCL2, BCL7A, BCL9, BCL9L, BCOR, BCORL1, BEND5, BEX4, BHMT2, BICD2, BICRAL, BLOC1S2,
BLTP1, BMERB1, BMPR1A, BRD3, BRD3OS, BSDC1, BYSL, BZW1, C1QBP, C1QTNF7, C22orf39, C3orf18, C6orf89, CA11, CAB39L, CALCOCO1, CALM3, CAMTA1, CAND2, CAP2, CAPZA1, CASZ1, CAVIN1, CBFA2T2, CBX1,
CBX7, CC2D2A, CCDC110, CCDC136, CCNDBP1, CCNI, CCSER2, CCT6A, CD81, CD99L2, CDKL2, CDS2, CELSR2, CEP68, CFL1, CHAC2, CHD3, CLASP1, CLIP3, CLIP4, CLSTN1, CLU, CMBL, CNNM3, CNTN1,
COPE, COX5A, CREBBP, CREBL2, CRELD1, CRMP1, CRTAP, CRY2, CRYZL1, CTDSP2, CTDSPL, CTF1, CTPS1, CTSF, CUX1, CYB5R1, CYBRD1, CYP27B1, CYP2U1, CYTH3, DAAM1, DACT3, DBF4, DCAF13, DCP1B,
DCT, DCUN1D5, DENND1A, DENND2B, DENND5A, DIP2C, DIXDC1, DLG2, DMD, DNAAF9, DNAJB11, DNAJC18, DOCK3, DPF2, DPP3, DST, DSTYK, DTX3, DYM, DYNC1I1, EDA, EEF2, EFCAB6, EFEMP2, EFS,
EID2B, EIF2D, EIF4B, EIF4E3, EIF4ENIF1, EIF5A, ENO2, EPB41L1, EPHX1, EPN2, ESRRA, ESYT1, EVC, EVC2, EXOC4, EXOC6B, EXOC7, EXTL3, EZH1, EZH2, F11R, FAM117A, FAM13C, FAM149A, FAM161B,
FAM168A, FAM220A, FAM228B, FAM50B, FAM53C, FAM8A1, FARSB, FAXDC2, FBLN7, FBXO17, FBXO27, FBXW4, FKBP11, FKBP8, FN3K, FNBP1, FOXJ2, FOXN3, FOXO4, FOXP2, FOXP4, FTO, FTSJ1, FXR1, FXR2,
FXYD1, FXYD6, FYCO1, FZD1, FZD7, GABBR1, GALNT11, GARNL3, GARRE1, GARS1, GET1, GGA2, GGCT, GID4, GKAP1, GLG1, GLRX3, GNAL, GNAO1, GNAZ, GNB5, GNL2, GNL3, GPATCH4, GPRASP1,
GPRASP2, GPRASP3, GRIK5, GRK5, GTF3C6, HABP4, HDAC11, HDAC5, HEBP1, HERC1, HLF, HNRNPAB, HPRT1, HSPA1L, IAH1, IDS, IFT140, IFT38, IGBP1, IGSF8, IL1R2, ILF2, IMMP2L, INPP4A, IPO4,
IQSEC1, IQSEC2, IRS1, ISCU, ISLR, ITGB5, ITPA, ITPKB, ITPR1, JAM3, JAZF1, JCAD, JPT1, KANK1, KANK2, KATNAL1, KCTD7, KDM3B, KIAA1191, KIAA1614, KIF13A, KIF3A, KIZ, KLHDC8B, KLHL21,
KLHL22, KMT2A, KPNA2, LAMB2, LARP6, LDB1, LIX1L, LNP1, LONRF2, LRCH3, LRIG1, LRP5, LRRC23, LRRC3, LRRC59, LTBP3, LTV1, LZTS2, LZTS3, MAF1, MAGED2, MAGEE1, MAOB, MAP3K3, MAP4,
MAP4K2, MAP7D1, MAP7D3, MAPK3, MAPT, MARCHF8, MARF1, MARK4, MBD5, MECP2, MED21, MED29, METTL1, METTL16, METTL24, MICAL3, MID2, MIEF2, MIMS2, MLLT10, MLLT3, MLLT6, MOAP1, MOB2, MPDU1,
MPDZ, MPHOSPH8, MPP2, MRPL12, MRPL15, MRPL47, MRTO4, MTA3, MTCL2, MTFP1, MTSS2, MTURN, MUC1, MVB12B, MXI1, MYH10, NACAD, NATD1, NBEA, NCOR2, NDE1, NDN, NDRG3, NEK9, NEO1,
NFE2L1, NFIC, NFIX, NICN1, NIP7, NKD1, NLGN2, NME1, NMNAT3, NOC3L, NOP16, NOP2, NOP56, NPAS3, NPR2, NPTXR, NR3C1, NR3C2, NRAS, NRG2, NUDCD3, NUMA1, NXN, NXNL2, NXPH3,
OAZ2, OBSCN, OLFML2A, OPTN, OSTC, OXR1, PACS1, PACSIN3, PAICS, PAK1IP1, PALM, PARD3, PARD3B, PBX1, PBX3, PBXIP1, PCDHB5, PCDHGB6, PCDHGB7, PCYOX1, PDE4A, PDGFC, PDK2, PDSS1, PEG10,
PEG3, PELI3, PFKM, PGD, PGM5, PGR, PHC1, PHF1, PHF13, PHF2, PHF20, PHF21A, PIGW, PIP4K2B, PIP4P2, PIP5K1C, PJA1, PKD1, PLCG1, PLD6, PLEKHA5, PMM2, PNMA1, PNP, PNPLA7,
POLR1C, POLR2C, POMGNT2, POP1, PPIB, PPM1A, PPM1M, PPP1R12B, PPP1R26, PPP1R3F, PPP1R3G, PPP3CB, PRDM11, PRICKLE1, PRICKLE2, PRKAA2, PRMT2, PRPF40B, PRR12, PRUNE1, PSIP1, PSMA3, PSMA4, PSMA5, PSMD14,
PTPN21, PTPRU, PTRH2, PTX3, PYGO1, R3HDM2, RAB11FIP3, RAB5B, RABGAP1, RAI1, RAI2, RALBP1, RAN, RARS1, RBFOX2, RBSN, RECK, RETREG2, RILPL1, RIMS3, RIPOR1, RNF150, RNF180, RNF38, RPL22L1,
RPRD2, RRAS, RRP36, RTL5, RUSC2, RYK, RYR2, S100A9, SALL2, SAP30L, SAXO6, SBF2, SCAPER, SCD5, SCMH1, SCRN1, SEH1L, SEMA4C, SEPTIN6, SERPINB1, SGSM1, SH3BGRL, SHF, SIK2, SIX5,
SKI, SLC12A4, SLC20A1, SLC22A17, SLC25A23, SLC25A42, SLC25A5, SLC27A1, SLC29A1, SLC35B1, SLC41A1, SLC50A1, SMARCA1, SMARCA2, SMARCC2, SMG6, SMIM10L2B, SMYD4, SNAP47, SNN, SNRPD1, SNRPG, SNRPN, SNX21, SNX27,
SNX33, SOBP, SORBS2, SPACA9, SPART, SPATA6, SPIN1, SPPL2A, SPTAN1, SPTBN1, SRA1, SRP19, SRPRB, SSBP2, SSPN, ST3GAL3, ST6GALNAC2, ST6GALNAC6, ST7, STAT5B, STOX2, STX7, STXBP1, STXBP2, SYNE1,
SYNGR1, SYS1, TAB2, TBC1D5, TBKBP1, TBL1X, TCEAL4, TCF7L1, TEF, TENM3, TFDP2, THRA, THRB, TIGAR, TIMM17A, TIMM23, TLCD1, TLE2, TLE5, TLN1, TMCC2, TMED4, TMEM106C, TMEM109, TMEM140,
TMEM185A, TMEM200B, TMEM208, TMEM245, TMEM25, TMEM35A, TMEM8B, TMOD2, TNFSF12, TNRC18, TNRC6C, TNS1, TNS2, TOB2, TOM1L2, TOMM40, TOMM7, TOR1AIP1, TPM3, TPPP, TPRG1L, TRAPPC14, TRAPPC9, TSHZ1, TSHZ3,
TSPAN9, TSPOAP1, TSPYL4, TTBK2, TTC28, TTC7B, TTLL3, TTYH2, TUB, TULP3, TXN, TXNDC17, TYW3, UBASH3B, UBE2E2, UCHL3, UCK2, ULK2, UNC45A, USP11, USP13, UST, UTP15, VAMP2, VAT1,
VEGFB, VEZF1, VGLL4, VSTM4, WASF2, WDR6, WDR77, WDTC1, WFIKKN2, WFS1, WWC3, WWOX, YPEL1, YPEL4, YPEL5, ZBTB10, ZBTB38, ZC3H10, ZC3H7B, ZC4H2, ZDHHC15, ZER1, ZFP28, ZFP36L1, ZFTA,
ZFYVE21, ZFYVE9, ZMYM3, ZMYND11, ZNF106, ZNF174, ZNF25, ZNF250, ZNF32, ZNF34, ZNF354C, ZNF362, ZNF395, ZNF471, ZNF574, ZNF687, ZNF704, ZNF71, ZNF853, ZSWIM5, ZSWIM9
